Medulloblastoma
Homo sapiens, Harmonizome dataset HuGE Navigator Gene-Phenotype Associations

An infratentorial cancer that is located_in the lower part of the brain and is a type of primitive neuroectodermal tumor. (Human Disease Ontology, DOID_0050902)

Set type: phenotype
Association: gene-phenotype associations by automated GWAS curation
Measurement: genetic association by text-mining

Genes (17):
EPHX1 GLI2 GPX1 GSTM1 GSTP1 GSTT1 MT-TS1 MTHFR NBN NR4A2 OGG1 PTCH1 SHH SOD2 SUFU TERT TP53
